Organism: Homo sapiens
Source: MSigDB 2026.2.Hs, KEGG MEDICUS pathways

Members (19):
- TUBB4B (tubulin beta 4B class IVb)
- TUBB8 (tubulin beta 8 class VIII)
- TUBA3C (tubulin alpha 3c)
- TUBB3 (tubulin beta 3 class III)
- DYNLL1 (dynein light chain LC8-type 1)
- TUBB6 (tubulin beta 6 class V)
- TUBB (tubulin beta class I)
- TUBA1B (tubulin alpha 1b)
- TUBA1A (tubulin alpha 1a)
- TUBA1C (tubulin alpha 1c)
- TUBB1 (tubulin beta 1 class VI)
- TUBA4A (tubulin alpha 4a)
- MAG (myelin associated glycoprotein)
- TUBA3E (tubulin alpha 3e)
- TUBB2A (tubulin beta 2A class IIa)
- TUBA3D (tubulin alpha 3d)
- TUBA8 (tubulin alpha 8)
- TUBB4A (tubulin beta 4A class IVa)
- TUBB2B (tubulin beta 2B class IIb)

Set: KEGG_MEDICUS_REFERENCE_GANGLIOSIDE_MAG_SIGNALING
Pathway Definition from KEGG: Ganglioside == MAG -> (TUBA+TUBB),DYNLL1. Ganglioside-MAG signaling. Pathway ID: N01939. Pathway type: Reference. Pathway class: nt06546 IgSF CAM signaling.
Exact source: N01939
